# SNAP receptor activity (GO:0005484)

Organism: Mus musculus
Source: miEAA, GO Annotations indirect mature

microRNAs (50):
- mmu-miR-10a-5p
- mmu-miR-434-3p
- mmu-miR-3082-5p
- mmu-miR-9-5p
- mmu-miR-19b-3p
- mmu-miR-466k
- mmu-miR-149-5p
- mmu-miR-290a-5p
- mmu-miR-324-3p
- mmu-miR-19a-3p
- mmu-miR-181a-5p
- mmu-miR-34c-5p
- mmu-miR-1193-3p
- mmu-miR-1195
- mmu-miR-466d-5p
- mmu-miR-692
- mmu-miR-298-5p
- mmu-miR-541-5p
- mmu-miR-1967
- mmu-miR-466i-5p
- mmu-miR-297b-5p
- mmu-miR-665-3p
- mmu-miR-329-3p
- mmu-miR-760-5p
- mmu-let-7b-5p
- mmu-miR-24-3p
- mmu-miR-466l-5p
- mmu-miR-136-5p
- mmu-miR-5099
- mmu-miR-340-5p
- mmu-miR-139-5p
- mmu-miR-425-5p
- mmu-miR-1843a-5p
- mmu-miR-297c-5p
- mmu-miR-3067-5p
- mmu-miR-873a-5p
- mmu-miR-362-3p
- mmu-miR-466i-3p
- mmu-miR-3089-5p
- mmu-miR-129-5p
- mmu-miR-7b-5p
- mmu-miR-5135
- mmu-miR-10b-5p
- mmu-miR-292a-5p
- mmu-miR-124-3p
- mmu-miR-223-3p
- mmu-miR-709
- mmu-miR-804
- mmu-miR-339-5p
- mmu-miR-297a-5p
